Compound: PD134685
Species: Homo sapiens
Database: Probes & Drugs

Targets (4):
- HDAC1 (histone deacetylase 1): cellular pActivity 6.1
- HDAC2 (histone deacetylase 2): cellular pActivity 5.36
- HDAC6 (histone deacetylase 6): cellular pActivity 7.01
- PDE5A (phosphodiesterase 5A): biochemical pActivity 8.52; cellular pActivity 8.52
